Organism: Homo sapiens
Source: MSigDB 2026.2.Hs, GO biological process

Members (23):
SPR, QDPR, MTHFD1L, MTHFD2L, MTHFD1, GCH1, FOLR1, SLC46A1, SHMT2, FPGS, TYMS, MTHFR, SHMT1, PCBD2, DHFRP1, PTS, ALDH1L1, PCBD1, ATIC, MTHFS, DHFR2, DHFR, MTHFD2

Gene list: GOBP_PTERIDINE_CONTAINING_COMPOUND_BIOSYNTHETIC_PROCESS
pteridine-containing compound biosynthetic process
Exact source: GO:0042559
